# NCI-H1666

Organism: Homo sapiens
Source: Harmonizome dataset Sanger Dependency Map Cancer Cell Line Proteomics
Set type: cell line
Association: gene-cell line associations by differential expression of genes across cell lines
Measurement: protein expression by mass spectrometry

cell line derived from Non-Small Cell Lung Carcinoma Metastasis (Cell Model Passports, SIDM00743)

Higher abundance (100):
COXFA4L3, LYPLA1, TIMMDC1, HTATIP2, CD14, NEFH, TMEM205, NDUFV1, B4GALT5, BZW1, GSTK1, GM2A, ATP1A3, UQCRFS1, RAB31, STOM, RBM27, NUCLEOLINP2, FLAD1, NDUFAF4, MTIF2, IARS2, NDUFV2, STARD9, ACOX1,
CYB5R1, NME3, MRPL38, LMAN2, SERPINB3, S100A9, NDUFS2, NOP9, COX6C, TMEM223, APOOL, SCCPDH, ITGA2, IGHVII-60-1, MRPS5, MRPL24, SLC30A1, YEATS4, DECR1, AASS, NDUFS7, SLC39A6, CPS1, INTS6, MRPL15,
SRD5A3, TDP1, PTGES, NVL, KDM1B, PPA2, HADHA, ACSF2, BCAP31, MGAT1, HADHB, S100P, RGS19, COQ9, PEX11B, S100A8, MGST1, AHCYL1, MRPL44, SLC35F6, LGALS3BP, RHOT2, MRPL22, C3, BMP2K,
USP33, MPRIP, ATAD1, NAA25, SUCLG1, TECR, UQCRB, ERCC4, SLC39A10, S100A7, CANX, SDHB, TYMP, CHID1, NCCRP1, MKKS, NDUFAF5, ITGA1, ACADM, PIGO, LRPPRC, CYC1, LXN, IGSF8, TGFBR1

Lower abundance (96):
ABL2 ARL6IP4 ARPIN ARPP19 ATP6V1B1 BAG4 BRD4 BTNL8 BUD13 C12orf43 CALCOCO2 CAPNS2 CCNY CDC26 CDCA8 CDYL CIITA CRTC2 CYB5R2 DCP1A DENND2A DNLZ EHMT1 ELL EVL
FAM114A1 FIBP FMN1 GBE1 GFM1 GOLIM4 GTPBP1 GXYLT1 HAT1 HECTD3 HMMR INCENP KAT7 KIF22 KRT79 LAMC3 LGMN LGR4 MAFF MAZ MBD3 MCM2 MCM3 MCM4 MCM5
MCM6 MCM7 MGAT2 MRFAP1 MUC3A NCAPG NDC80 NFIA NFKBIB NME7 NSMCE4A NUMBL PCDH7 PHAX PIN4 POLB POLR1B PPP6R1 PPT2 PQBP1 PRKD3 RBFOX2 RBM33 REPS1 RNF214
RUFY2 SAP130 SLBP SLC6A3 SMC1B SORBS3 SP1 TDRD3 TMEM263 TPMT TPX2 TREX1 TRIM32 TTC33 TUT1 UBE2T WDR70 WIZ XYLT1 YTHDF1 ZNHIT6

Link: https://cellmodelpassports.sanger.ac.uk/passports/SIDM00743
